# W 7

Organism: Homo sapiens
Source: Harmonizome dataset CTD Gene-Chemical Interactions
Set type: chemical
Association: gene-chemical associations by manual literature curation
Measurement: association by literature curation

Genes (27):
CYP1A1, TRPC6, NR4A1, MAPK1, TNFSF11, BAX, JUN, KCNE1, CASP3, CAMK1, FOS, MAPK8, BCL2, MMP9, POMC, MAPK3, AHR, NOS3, CALM1, CXCL8, NOS1, STAR, HRH1, TNF, KCNJ11,
NR3C1, CREB1

Link: http://ctdbase.org/detail.go?type=chem&acc=C017967
